Relations of Homo sapiens MYRFL in curated interaction databases, through Pathway Commons

MYRFL interacts with PIGR (BioGRID) [PMID 34638806].